Set: rotavirus
Species: Homo sapiens
Database: Harmonizome dataset GeneRIF Biological Term Annotations
Set type: biological term
Association: gene-biological term associations from literature-supported statements describing functions of genes
Measurement: association by literature curation

Genes (32):
- CCR9 (C-C motif chemokine receptor 9)
- IFNG (interferon gamma)
- STIM1 (stromal interaction molecule 1)
- ZC3H7B (zinc finger CCCH-type containing 7B)
- OCLN (occludin)
- IRF5 (interferon regulatory factor 5)
- KPNA2 (karyopherin subunit alpha 2)
- CAV1 (caveolin 1)
- IL6 (interleukin 6)
- ITGB1 (integrin subunit beta 1)
- STAT1 (signal transducer and activator of transcription 1)
- GAD2 (glutamate decarboxylase 2)
- STAT2 (signal transducer and activator of transcription 2)
- MAVS (mitochondrial antiviral signaling protein)
- EIF4G1 (eukaryotic translation initiation factor 4 gamma 1)
- SPP1 (secreted phosphoprotein 1)
- IRF3 (interferon regulatory factor 3)
- LAMB3 (laminin subunit beta 3)
- HSPA8 (heat shock protein family A (Hsp70) member 8)
- PIK3R2 (phosphoinositide-3-kinase regulatory subunit 2)
- ITGA4 (integrin subunit alpha 4)
- ITGA1 (integrin subunit alpha 1)
- PIK3R1 (phosphoinositide-3-kinase regulatory subunit 1)
- TP53 (tumor protein p53)
- ITGB3 (integrin subunit beta 3)
- TRAF2 (TNF receptor associated factor 2)
- IFNB1 (interferon beta 1)
- ITGB7 (integrin subunit beta 7)
- PTPRN (protein tyrosine phosphatase receptor type N)
- HLA-DRB1 (major histocompatibility complex, class II, DR beta 1)
- ITGA2 (integrin subunit alpha 2)
- IL10 (interleukin 10)
